Organism: Drosophila melanogaster
Source: Gene Ontology annotations
Aspect: molecular function
Evidence codes: IDA direct assay; IPI physical interaction; ISM sequence model; ISS sequence or structural similarity

Genes annotated directly (6):
- chico (chico): enables, ISS
- Desi (Desiccate): enables, ISM PMID:20937803
- dos (daughter of sevenless): enables, IPI with csw PMID:9582352
- CG9899 (uncharacterized protein): enables, ISS
- Ack (Activated Cdc42 kinase): enables, IDA PMID:10892653; IDA PMID:23562806
- Ctr9 (Ctr9): enables, ISS

GO term: SH2 domain binding
Binding to a SH2 domain (Src homology 2) of a protein, a protein domain of about 100 amino-acid residues and belonging to the alpha + beta domain class.
Identifier: GO:0042169
Parent terms: is a protein domain specific binding
